Organism: Bos taurus
Source: Gene Ontology annotations
Aspect: molecular function
Evidence codes: IEA electronic annotation

Genes annotated directly (1):
- RPE (ribulose-5-phosphate-3-epimerase): enables, IEA

GO term: D-ribulose-phosphate 3-epimerase activity
Catalysis of the reaction: D-ribulose 5-phosphate = D-xylulose 5-phosphate.
Identifier: GO:0004750
Parent terms: is a racemase and epimerase activity, acting on carbohydrates and derivatives
